stem cell fate specification
Rattus norvegicus, Gene Ontology annotations

The process in which a cell becomes capable of differentiating autonomously into a stem cell in an environment that is neutral with respect to the developmental pathway. Upon specification, the cell fate can be reversed.

Identifier: GO:0048866
Parent terms: is a cell fate specification; part of stem cell fate commitment
Child terms with annotated genes: neural crest cell fate specification (1)
Aspect: biological process
Evidence codes: ISO sequence orthology

Genes annotated directly (2):
- Sox18 (SRY-box transcription factor 18): acts upstream of or within, ISO
- Sox17 (SRY-box transcription factor 17): acts upstream of or within, ISO

Further genes annotated to more specific terms (1):
Gsc
